Organism: Xenopus tropicalis
Source: Gene Ontology annotations
Aspect: molecular function
Evidence codes: IBA biological aspect of ancestor; ISS sequence or structural similarity

Genes annotated directly (4):
- igfbp2: enables, ISS; IBA
- igfbp1: enables, IBA
- igfbp5: enables, IBA
- igfbp4: enables, IBA

GO term: insulin-like growth factor II binding
Binding to insulin-like growth factor II.
Identifier: GO:0031995
Synonyms: IGF-II binding
Parent terms: is a insulin-like growth factor binding
